Organism: Xenopus tropicalis
Source: Gene Ontology annotations
Aspect: biological process
Evidence codes: IBA biological aspect of ancestor; IEA electronic annotation; ISS sequence or structural similarity

Genes annotated directly (1):
- tbrg4 (transforming growth factor beta regulator 4): acts upstream of or within, IEA; ISS | involved in, IBA

Genes annotated directly: acts upstream of or within, IEA (4):
fastkd3 fastkd1 fastkd5 fastkd2

GO term: regulation of mitochondrial mRNA stability
Any process that modulates the propensity of mitochondrial mRNA molecules to degradation. Includes processes that both stabilize and destabilize mitochondrial mRNAs.
Identifier: GO:0044528
Parent terms: is a regulation of mRNA stability
